# regulation of NIK/NF-kappaB signaling (GO:1901222)

Organism: Homo sapiens
Source: miEAA, GO Annotations indirect mature

microRNAs (185):
hsa-let-7b-5p, hsa-miR-1-3p, hsa-miR-10a-5p, hsa-miR-1180-3p, hsa-miR-1227-3p, hsa-miR-1229-5p, hsa-miR-1236-3p, hsa-miR-124-3p, hsa-miR-1257, hsa-miR-125b-5p, hsa-miR-126-3p, hsa-miR-1261, hsa-miR-1303, hsa-miR-133a-3p, hsa-miR-141-3p, hsa-miR-148a-5p, hsa-miR-149-5p, hsa-miR-15a-5p, hsa-miR-15b-5p, hsa-miR-16-5p, hsa-miR-181a-5p, hsa-miR-1827, hsa-miR-183-5p, hsa-miR-184, hsa-miR-186-5p,
hsa-miR-18a-5p, hsa-miR-1910-3p, hsa-miR-195-5p, hsa-miR-196a-5p, hsa-miR-197-3p, hsa-miR-197-5p, hsa-miR-19a-3p, hsa-miR-19b-3p, hsa-miR-200a-3p, hsa-miR-200b-3p, hsa-miR-200c-3p, hsa-miR-204-5p, hsa-miR-205-5p, hsa-miR-21-5p, hsa-miR-217-5p, hsa-miR-218-5p, hsa-miR-222-3p, hsa-miR-24-3p, hsa-miR-2467-3p, hsa-miR-25-3p, hsa-miR-26b-5p, hsa-miR-29a-5p, hsa-miR-30e-3p, hsa-miR-30e-5p, hsa-miR-3115,
hsa-miR-3120-5p, hsa-miR-3121-5p, hsa-miR-3124-3p, hsa-miR-3125, hsa-miR-3132, hsa-miR-3134, hsa-miR-3154, hsa-miR-3160-3p, hsa-miR-3161, hsa-miR-3162-3p, hsa-miR-3165, hsa-miR-3191-5p, hsa-miR-320a-3p, hsa-miR-324-5p, hsa-miR-328-3p, hsa-miR-328-5p, hsa-miR-335-5p, hsa-miR-3612, hsa-miR-3613-3p, hsa-miR-3622b-5p, hsa-miR-363-5p, hsa-miR-3660, hsa-miR-3667-3p, hsa-miR-3677-5p, hsa-miR-373-3p,
hsa-miR-377-5p, hsa-miR-381-3p, hsa-miR-3916, hsa-miR-3919, hsa-miR-3920, hsa-miR-3934-3p, hsa-miR-3936, hsa-miR-412-3p, hsa-miR-424-5p, hsa-miR-4257, hsa-miR-4281, hsa-miR-4286, hsa-miR-429, hsa-miR-4294, hsa-miR-4300, hsa-miR-4426, hsa-miR-4433a-3p, hsa-miR-4436a, hsa-miR-4443, hsa-miR-4480, hsa-miR-4526, hsa-miR-4534, hsa-miR-4537, hsa-miR-455-3p, hsa-miR-455-5p,
hsa-miR-4647, hsa-miR-4662b, hsa-miR-4666b, hsa-miR-4671-5p, hsa-miR-4695-5p, hsa-miR-4714-5p, hsa-miR-4766-5p, hsa-miR-4768-3p, hsa-miR-4778-3p, hsa-miR-4790-5p, hsa-miR-4797-5p, hsa-miR-486-3p, hsa-miR-497-5p, hsa-miR-5000-3p, hsa-miR-5186, hsa-miR-5197-3p, hsa-miR-5197-5p, hsa-miR-548av-3p, hsa-miR-548g-3p, hsa-miR-548j-3p, hsa-miR-5584-3p, hsa-miR-5586-3p, hsa-miR-5589-3p, hsa-miR-5591-5p, hsa-miR-591,
hsa-miR-599, hsa-miR-6077, hsa-miR-6086, hsa-miR-615-3p, hsa-miR-624-3p, hsa-miR-642b-5p, hsa-miR-6499-3p, hsa-miR-650, hsa-miR-6511a-5p, hsa-miR-6512-3p, hsa-miR-6515-5p, hsa-miR-6516-5p, hsa-miR-665, hsa-miR-670-5p, hsa-miR-6719-3p, hsa-miR-6720-5p, hsa-miR-6726-5p, hsa-miR-6730-3p, hsa-miR-6732-5p, hsa-miR-6734-3p, hsa-miR-6745, hsa-miR-6747-5p, hsa-miR-6752-3p, hsa-miR-6752-5p, hsa-miR-6754-3p,
hsa-miR-6768-5p, hsa-miR-6770-5p, hsa-miR-6772-5p, hsa-miR-6795-5p, hsa-miR-6807-3p, hsa-miR-6818-5p, hsa-miR-6837-3p, hsa-miR-6838-5p, hsa-miR-6840-3p, hsa-miR-6842-5p, hsa-miR-6849-3p, hsa-miR-6859-5p, hsa-miR-6866-5p, hsa-miR-6868-3p, hsa-miR-6875-3p, hsa-miR-6883-3p, hsa-miR-6885-5p, hsa-miR-6887-5p, hsa-miR-6888-3p, hsa-miR-7-5p, hsa-miR-7109-5p, hsa-miR-7110-5p, hsa-miR-7161-3p, hsa-miR-7515, hsa-miR-759,
hsa-miR-8082, hsa-miR-8485, hsa-miR-877-5p, hsa-miR-891a-5p, hsa-miR-9-3p, hsa-miR-920, hsa-miR-92a-3p, hsa-miR-93-5p, hsa-miR-942-5p, hsa-miR-96-5p
